Organism: Homo sapiens
Source: Enrichr library lncHUB lncRNA Co-Expression
Set type: genes whose expression correlates most with the named gene across public RNA-seq samples
Resource: https://amp.pharm.mssm.edu/lnchub/

Genes (100):
- ACSBG2 (acyl-CoA synthetase bubblegum family member 2)
- ACTL7A (actin like 7A)
- ACTL7B (actin like 7B)
- ACTL9 (actin like 9)
- ACTRT2 (actin related protein T2)
- ADAD1 (adenosine deaminase domain containing 1)
- ADAM30 (ADAM metallopeptidase domain 30)
- AKAP4 (A-kinase anchoring protein 4)
- ANKRD7 (ankyrin repeat domain 7)
- BOD1L2 (biorientation of chromosomes in cell division 1 like 2)
- BPIFA3 (BPI fold containing family A member 3)
- C10orf120 (chromosome 10 open reading frame 120)
- C10orf53 (chromosome 10 open reading frame 53)
- C10orf62 (chromosome 10 open reading frame 62)
- C16orf78 (chromosome 16 open reading frame 78)
- C16orf82 (chromosome 16 open reading frame 82)
- C1orf185 (chromosome 1 open reading frame 185)
- C20orf173 (chromosome 20 open reading frame 173)
- CALR3 (calreticulin 3)
- CAPZA3 (capping actin protein of muscle Z-line subunit alpha 3)
- CATSPERZ (catsper channel auxiliary subunit zeta)
- CCDC42 (coiled-coil domain containing 42)
- CCDC54 (coiled-coil domain containing 54)
- CCDC70 (coiled-coil domain containing 70)
- CCT8L2 (chaperonin containing TCP1 subunit 8 like 2)
- CETN1 (centrin 1)
- CIMIP4 (ciliary microtubule inner protein 4)
- CMTM2 (CKLF like MARVEL transmembrane domain containing 2)
- CYLC1 (cylicin 1)
- CYLC2 (cylicin 2)
- DEFB119 (defensin beta 119)
- DKKL1 (dickkopf like acrosomal protein 1)
- DNAJB8 (DnaJ heat shock protein family (Hsp40) member B8)
- DYDC1 (DPY30 domain containing 1)
- EPPIN (epididymal peptidase inhibitor)
- EPPIN-WFDC6 (EPPIN-WFDC6 readthrough)
- FAM236A (family with sequence similarity 236 member A)
- FAM236B (family with sequence similarity 236 member B)
- FAM24A (family with sequence similarity 24 member A)
- FAM47B (family with sequence similarity 47 member B)
- FSCB (fibrous sheath CABYR binding protein)
- GARIN3 (golgi associated RAB2 interactor family member 3)
- GK2 (glycerol kinase 2)
- GOT1L1 (glutamic-oxaloacetic transaminase 1 like 1)
- GTSF1L (gametocyte specific factor 1 like)
- H1-7 (H1.7 linker histone)
- HMGB4 (high mobility group box 4)
- IQCF2 (IQ motif containing F2)
- IQCF3 (IQ motif containing F3)
- IQCF5 (IQ motif containing F5)
- IRGC (immunity related GTPase cinema)
- KIF2B (kinesin family member 2B)
- LELP1 (late cornified envelope like proline rich 1)
- LYZL6 (lysozyme like 6)
- ODF1 (outer dense fiber of sperm tails 1)
- OOSP2 (oocyte secreted protein 2)
- P3R3URF (PIK3R3 upstream open reading frame)
- PAPOLB (poly(A) polymerase beta)
- PDHA2 (pyruvate dehydrogenase E1 subunit alpha 2)
- PGK2 (phosphoglycerate kinase 2)
- PHF7 (PHD finger protein 7)
- POM121L12 (POM121 transmembrane nucleoporin like 12)
- PPP3R2 (protein phosphatase 3 regulatory subunit B, beta)
- PRKACG (protein kinase cAMP-activated catalytic subunit gamma)
- PRM1 (protamine 1)
- PRM2 (protamine 2)
- PRM3 (protamine 3)
- PRR30 (proline rich 30)
- RNF151 (ring finger protein 151)
- SAXO1 (stabilizer of axonemal microtubules 1)
- SCP2D1 (SCP2 sterol binding domain containing 1)
- SEPTIN12 (septin 12)
- SHCBP1L (SHC binding and spindle associated 1 like)
- SLC25A31 (solute carrier family 25 member 31)
- SMCP (sperm mitochondria associated cysteine rich protein)
- SPACA7 (sperm acrosome associated 7)
- SPATA16 (spermatogenesis associated 16)
- SPATA19 (spermatogenesis associated 19)
- SPATA3 (spermatogenesis associated 3)
- SPATA31F1 (SPATA31 subfamily F member 1)
- SPEM1 (spermatid maturation 1)
- SPEM2 (SPEM family member 2)
- SPPL2C (signal peptide peptidase like 2C)
- SSMEM1 (serine rich single-pass membrane protein 1)
- SUN5 (Sad1 and UNC84 domain containing 5)
- TEX38 (testis expressed 38)
- TEX44 (testis expressed 44)
- TEX51 (testis expressed 51)
- TEX53 (testis expressed 53)
- TKTL2 (transketolase like 2)
- TMCO2 (transmembrane and coiled-coil domains 2)
- TMCO5A (transmembrane and coiled-coil domains 5A)
- TNP2 (transition protein 2)
- TPD52L3 (TPD52 like 3)
- TSACC (TSSK6 activating cochaperone)
- TSSK1B (testis specific serine kinase 1B)
- UBQLN3 (ubiquilin 3)
- ZCCHC13 (zinc finger CCHC-type containing 13)
- ZNRF4 (zinc and ring finger 4)
- ZPBP (zona pellucida binding protein)

Set: LINC01784
